Organism: Homo sapiens
Source: Enrichr library Reactome 2022
Set type: genes taking part in a curated pathway
Resource: https://reactome.org/download-data

Genes (12):
BECN1 CHMP2A CHMP2B CHMP4B CHMP4C CHMP6 CHMP7 MAP1LC3B PIK3C3 PIK3R4 RNF103-CHMP3 UVRAG

Gene set: Translation Of Replicase And Assembly Of Replication Transcription Complex R-HSA-9679504
